Organism: Homo sapiens
Source: Enrichr library Rare Diseases AutoRIF ARCHS4 Predictions
Set type: genes associated with a disease
Resource: https://amp.pharm.mssm.edu/geneshot/

Genes (200):
CCL15-CCL14, TNFRSF14, HNRNPF, TDP2, BTNL8, APOA4, RP11-468E2.1, TAP1, IL13RA1, TMED2, NFKB2, IER3, HNRNPM, UPF1, SELENOP, MOGAT2, SEPHS2, SLC23A1, TMBIM6, SUPT6H, PIK3R5, CTSA, IL10RA, BAIAP2L2, PDIA3,
ISY1-RAB43, TGOLN2, NARS1, SLC6A19, LITAF, PFKFB3, C11orf24, TRIP10, BCL3, HLA-B, WDR1, VASP, BTNL3, NINJ1, IGF2R, FLII, CDC42EP5, C11orf86, GARS1, EPS8L3, ITLN2, PLCB3, ETF1, STAT3, TMEM127,
SOCS1, ANPEP, MYO1A, DPP4, MTTP, RELB, TNFRSF1A, PTPN1, CREB3L3, MAPK13, CASP5, FCGRT, GMDS, TMEM82, P4HB, ARAP1, PPP1R18, SUCLG2, TM9SF3, CAPZB, MYO1D, ANXA5, SURF4, RAP1A, PCK2,
TMEM214, NFKB1, CLRN3, NUCB1, OASL, CHMP4B, MOGS, PARP4, TM9SF4, ZDHHC5, CCDC47, USP12, SEC61A1, LASP1, PPIB, ANXA11, AOC1, MGAT1, FABP1, ARCN1, NHERF4, CES2, RER1, PRAP1, KIAA2013,
PLB1, NFE2L2, BATF2, RPS6KA1, APLP2, SRPRA, DHX58, ACTR2, KHK, SDF4, TICAM1, RHOA, NOMO2, LAMP1, DEFA5, ARHGAP27, MAP2K3, EFHD2, B4GALT5, RPN1, CAST, ACSL5, TNFAIP2, LAP3, PICALM,
KHNYN, ICAM1, TJP2, BET1L, RNF19B, TMBIM1, GBP2, RAB35, GUCY2C, ACTR3, TRIM25, CLCA1, CD44, ALDOB, FLVCR2, SLC39A5, MVP, CD2AP, PDIA6, ENTPD8, GUCA2A, CYP4F12, SCAMP2, SLC13A2, S100A11,
ZC3H12A, CDX1, AMN, VDR, SEPTIN9, PI4K2B, EHD1, RHOG, MEP1A, PEPD, CDHR2, HAPLN3, EIF3A, ELL, SLC7A7, SLC5A9, SLC39A7, SLC39A14, OGFR, LRP10, XPNPEP2, CDHR5, TBC1D2B, ELF4, SBNO2,
TNFRSF1B, TRAF1, STAT6, ADAMDEC1, TNIP1, NR1H4, TRAM1, TOM1, SQOR, GLUD1, PHGR1, HSPA9, CCR5, DIAPH1, RIPK1, GK, SNX9, HLA-C, RPN2, ZNFX1, SECTM1, MAPKAPK2, DPEP1, GRN, EPCAM

Gene list: Tropical sprue
